# Highly expressed in Smooth muscle cell vascular

Organism: Rattus norvegicus
Source: miEAA, Cellular miRNAome Highly expressed mature

microRNAs (14):
rno-let-7c-5p, rno-let-7f-5p, rno-let-7i-5p, rno-miR-100-5p, rno-miR-10a-5p, rno-miR-181a-5p, rno-miR-21-5p, rno-miR-22-3p, rno-miR-27a-3p, rno-miR-30a-5p, rno-miR-30d-5p, rno-miR-30e-5p, rno-miR-378a-3p, rno-miR-92a-3p
